Hydronephrosis
Homo sapiens, DisGeNET, curated associations

UMLS: C0020295
Class: Disease or Syndrome

Associated genes (5):
- EGR1 (early growth response 1): score 0.30; CTD; 1 papers
- IDH2 (isocitrate dehydrogenase (NADP(+)) 2): score 0.30; CTD; 1 papers
- PTGER1 (prostaglandin E receptor 1): score 0.30; CTD; 1 papers
- PTGS2 (prostaglandin-endoperoxide synthase 2): score 0.30; CTD; 1 papers
- PTGES (prostaglandin E synthase): score 0.30; CTD; 2 papers
